primary pigmented nodular adrenocortical disease 3
Saccharomyces cerevisiae S288C, Alliance of Genome Resources disease annotations

A primary pigmented nodular adrenocortical disease that has material basis in heterozygous mutation in the PDE8B gene on chromosome 5q13.3.

Identifier: DOID:0070548
Synonyms: adrenal Cushing syndrome, due to PPNAD3; PPNAD3
Parent terms: is a primary pigmented nodular adrenocortical disease
Evidence codes: IEA electronic annotation

Associated genes (1):
- PDE2 (3',5'-cyclic-nucleotide phosphodiesterase PDE2): implicated via orthology, IEA based on PDE8B (Hsa)
